small nuclear ribonucleoprotein complex
Drosophila melanogaster, Gene Ontology annotations

A ribonucleoprotein complex that contains at least one RNA of the small nuclear RNA (snRNA) class and as well as its associated proteins. These are typically named after the snRNA(s) they contain, e.g. U1 snRNP, U4/U6 snRNP, or 7SK snRNP. Many, of these complexes become part of the spliceosome involved in splicing of nuclear mRNAs. Others are involved in regulation of transcription elongation or 3'-end processing of replication-dependent histone pre-mRNAs.

Identifier: GO:0030532
Synonyms: small nuclear ribonucleoprotein; snRNP
Parent terms: is a Sm-like protein family complex; is a nuclear protein-containing complex; is a ribonucleoprotein complex
Child terms with annotated genes: U7 snRNP (8); spliceosomal snRNP complex (83); 7SK snRNP (4)
Aspect: cellular component
Evidence codes: IDA direct assay; IEA electronic annotation; IPI physical interaction; ISS sequence or structural similarity; NAS non-traceable author statement; TAS traceable author statement

Genes annotated directly (26):
- CG2021 (uncharacterized protein): part of, ISS PMID:10908584
- CG10418 (uncharacterized protein): part of, ISS PMID:10908584
- SmD2 (Small ribonucleoprotein particle protein SmD2): part of, IEA; ISS; ISS PMID:10908584
- CG9344 (uncharacterized protein): part of, ISS PMID:10908584
- Dim1 (Dim1): part of, ISS PMID:10908584
- Brr2 (Brr2 U5 snRNP complex subunit): part of, IPI with Prp8 PMID:24722212; IEA
- SmE (Small ribonucleoprotein particle protein SmE): part of, IDA PMID:1834995
- Prp8 (pre-mRNA processing factor 8): part of, IPI with CG12320 PMID:24722212; IPI with CG4849 PMID:24722212; IPI with Brr2 PMID:24722212
- snRNP-U1-C (small ribonucleoprotein particle U1 subunit C): part of, IDA PMID:1834995
- CG4849 (uncharacterized protein): part of, IPI with Prp8 PMID:24722212; ISS PMID:10908584
- wcd (wicked): part of, IPI with snoRNA:U3:9B PMID:19430468; IPI with snoRNA:U3:54Ab PMID:19430468; IPI with snoRNA:U3:54Aa PMID:19430468
- hoip (hoi-polloi): part of, ISS PMID:10908584
- CG17764 (uncharacterized protein): part of, ISS PMID:10908584
- U4-U6-60K (U4-U6 small nuclear riboprotein factor 60K): part of, ISS PMID:10908584
- SmD3 (Small ribonucleoprotein particle protein SmD3): part of, TAS PMID:9488472
- obe (obelus): part of, ISS PMID:10908584
- CG12320 (uncharacterized protein): part of, IPI with Prp8 PMID:24722212
- SNRPG (Small nuclear ribonucleoprotein G): part of, IDA PMID:1834995; IEA; ISS PMID:10908584
- Sf3b3 (Splicing factor 3b subunit 3): part of, ISS PMID:10908584
- snf (sans fille): part of, IDA PMID:8846293; IEA
- U2A (U2A): part of, ISS PMID:10908584
- pps (protein partner of snf): part of, IDA PMID:20221253
- CG4291 (uncharacterized protein): part of, ISS PMID:10908584
- SmD1 (Small ribonucleoprotein particle protein SmD1): part of, ISS; ISS PMID:10908584
- SmF (Small ribonucleoprotein particle protein SmF): part of, NAS PMID:1694092; ISS PMID:10908584
- SmB (Small ribonucleoprotein particle protein SmB): part of, ISS PMID:10908584

Further genes annotated to more specific terms (69):
snRNA:U2:34ABc, CG11586, Phf5a, CG6674, bin3, Prp3, snRNA:U11, Rox8, Hexim, CG7564, snRNA:U4:38AB, CG1896, snRNA:U6:96Aa, snRNA:U1:95Cc, CG31922, snRNA:U2:38ABb, CG17768, Spx, Larp7, LSm3, snRNA:U1:95Cb, CG3198, snRNA:U5:38ABa, Prp18, snRNA:U12,
CG6686, snRNA:U6:96Ab, CG6610, CG10466, snRNA:U6atac, snRNA:U5:63BC, snRNA:U6:96Ac, CG3436, snRNA:U5:23D, snRNA:U5:34A, snRNA:U7, holn1, CG12204, snRNA:U4atac, Sf3a2, Prp39, noi, Prp31, snRNA:U1:95Ca, Lsm10, snRNA:U1:21D, CG44249, snRNA:U5:38ABb, snRNA:U1:82Eb, snRNA:U4:25F,
snRNA:U5:14B, snRNA:U2:34ABa, snRNA:U2:14B, Prp6, Sf3b5, Sf3a1, LSm7, Lsm11, Prp40, snRNA:U4:39B, snRNA:U2:34ABb, snRNP-U1-70K, barc, snRNA:U2:38ABa, snRNA:7SKa, Sf3b2, Sf3b1, snRNA:U5:35D, CG34313
